microRNA set: cerebellar Purkinje cell differentiation (GO:0021702)
Species: Mus musculus
Database: miEAA, GO Annotations indirect mature

microRNAs (72):
- mmu-let-7a-5p
- mmu-let-7b-5p
- mmu-let-7c-5p
- mmu-let-7d-5p
- mmu-let-7e-5p
- mmu-let-7f-5p
- mmu-let-7g-5p
- mmu-let-7i-5p
- mmu-miR-1192
- mmu-miR-124-3p
- mmu-miR-136-5p
- mmu-miR-149-5p
- mmu-miR-155-5p
- mmu-miR-15a-5p
- mmu-miR-17-5p
- mmu-miR-181a-5p
- mmu-miR-1839-5p
- mmu-miR-185-5p
- mmu-miR-1894-5p
- mmu-miR-1897-5p
- mmu-miR-1901
- mmu-miR-190a-5p
- mmu-miR-1961
- mmu-miR-19b-3p
- mmu-miR-1b-5p
- mmu-miR-208a-3p
- mmu-miR-208b-3p
- mmu-miR-223-3p
- mmu-miR-26a-5p
- mmu-miR-298-5p
- mmu-miR-301b-3p
- mmu-miR-3057-5p
- mmu-miR-3065-5p
- mmu-miR-3082-3p
- mmu-miR-30e-5p
- mmu-miR-31-5p
- mmu-miR-3102-5p
- mmu-miR-324-3p
- mmu-miR-329-3p
- mmu-miR-337-3p
- mmu-miR-344d-3p
- mmu-miR-344e-3p
- mmu-miR-3473a
- mmu-miR-3473c
- mmu-miR-362-3p
- mmu-miR-369-3p
- mmu-miR-374b-5p
- mmu-miR-410-3p
- mmu-miR-466b-3p
- mmu-miR-466c-3p
- mmu-miR-466f-3p
- mmu-miR-466i-3p
- mmu-miR-466m-3p
- mmu-miR-466o-3p
- mmu-miR-466p-3p
- mmu-miR-495-3p
- mmu-miR-499-5p
- mmu-miR-5098
- mmu-miR-5101
- mmu-miR-5123
- mmu-miR-546
- mmu-miR-669b-5p
- mmu-miR-687
- mmu-miR-692
- mmu-miR-709
- mmu-miR-712-5p
- mmu-miR-741-3p
- mmu-miR-7a-5p
- mmu-miR-7b-5p
- mmu-miR-804
- mmu-miR-882
- mmu-miR-98-5p
